Organism: Rattus norvegicus
Source: Gene Ontology annotations
Aspect: biological process
Evidence codes: IBA biological aspect of ancestor; IDA direct assay; IEA electronic annotation; ISO sequence orthology

Genes annotated directly (2):
- Dao (D-amino-acid oxidase): involved in, IEA; ISO
- Ddo (D-aspartate oxidase): involved in, IDA PMID:25747990; IDA PMID:29292239; IEA; IBA; 1 more

GO term: D-amino acid catabolic process
The chemical reactions and pathways resulting in the breakdown of D-amino acids, the D-enantiomers of amino acids.
Identifier: GO:0019478
Synonyms: D-amino acid breakdown; D-amino acid catabolism; D-amino acid degradation
Parent terms: is a amino acid catabolic process; is a non-proteinogenic amino acid catabolic process
Child terms with annotated genes: D-serine catabolic process (1); D-alanine catabolic process (1)
